Organism: Rattus norvegicus
Source: miEAA, miRBase Seed family mature

microRNAs (1):
rno-miR-3592

microRNA set: AGUGUUG
